Papillary Tip Epithelial Cell, kidney
Homo sapiens, Human Reference Atlas ASCT+B tables

Located in: Papillary Tip Epithelium
Organ: kidney

Gene markers (4):
- TACSTD2 (tumor associated calcium signal transducer 2)
- KRT5 (keratin 5)
- TP63 (tumor protein p63)
- GPX2 (glutathione peroxidase 2)
